Organism: Sus scrofa
Source: Gene Ontology annotations
Aspect: biological process
Evidence codes: IEA electronic annotation

Genes annotated directly (2):
- MARCHF7 (membrane associated ring-CH-type finger 7): involved in, IEA
- SPSB4 (splA/ryanodine receptor domain and SOCS box containing 4): involved in, IEA

Further genes annotated to more specific terms (8):
DDX3X PTPN22 BIRC2 RIPK2 XIAP UBE2V2 KCTD10 CUL3

GO term: positive regulation of protein polyubiquitination
Any process that activates or increases the frequency, rate or extent of protein polyubiquitination.
Identifier: GO:1902916
Synonyms: positive regulation of protein polyubiquitinylation; positive regulation of protein polyubiquitylation; up regulation of protein polyubiquitination; up regulation of protein polyubiquitinylation; up regulation of protein polyubiquitylation; up-regulation of protein polyubiquitination
Parent terms: is a positive regulation of protein ubiquitination; is a regulation of protein polyubiquitination
Regulates: positively regulates protein polyubiquitination
Child terms with annotated genes: positive regulation of protein K63-linked ubiquitination (7); positive regulation of protein K48-linked ubiquitination (1); positive regulation of protein linear polyubiquitination (1)
